Organism: Mus musculus
Source: miEAA, GO Annotations indirect mature

microRNAs (89):
- mmu-miR-106a-5p
- mmu-miR-1187
- mmu-miR-124-5p
- mmu-miR-126a-3p
- mmu-miR-129-1-3p
- mmu-miR-129-2-3p
- mmu-miR-136-5p
- mmu-miR-139-3p
- mmu-miR-143-3p
- mmu-miR-146a-5p
- mmu-miR-149-5p
- mmu-miR-150-5p
- mmu-miR-15a-5p
- mmu-miR-16-5p
- mmu-miR-17-3p
- mmu-miR-17-5p
- mmu-miR-181a-5p
- mmu-miR-185-5p
- mmu-miR-1896
- mmu-miR-1897-5p
- mmu-miR-1904
- mmu-miR-190a-5p
- mmu-miR-1929-5p
- mmu-miR-1958
- mmu-miR-195a-5p
- mmu-miR-19b-3p
- mmu-miR-203-3p
- mmu-miR-204-5p
- mmu-miR-20a-5p
- mmu-miR-20b-5p
- mmu-miR-210-3p
- mmu-miR-223-3p
- mmu-miR-24-3p
- mmu-miR-26a-5p
- mmu-miR-297a-5p
- mmu-miR-29b-3p
- mmu-miR-301b-3p
- mmu-miR-3057-5p
- mmu-miR-3087-3p
- mmu-miR-3098-3p
- mmu-miR-3105-3p
- mmu-miR-324-3p
- mmu-miR-329-3p
- mmu-miR-340-5p
- mmu-miR-342-3p
- mmu-miR-344d-3p
- mmu-miR-344e-3p
- mmu-miR-3470b
- mmu-miR-3473a
- mmu-miR-34a-3p
- mmu-miR-34a-5p
- mmu-miR-34b-5p
- mmu-miR-362-3p
- mmu-miR-377-3p
- mmu-miR-381-3p
- mmu-miR-410-3p
- mmu-miR-425-5p
- mmu-miR-429-3p
- mmu-miR-449a-5p
- mmu-miR-466a-5p
- mmu-miR-466d-5p
- mmu-miR-466e-5p
- mmu-miR-466f-3p
- mmu-miR-466i-3p
- mmu-miR-466i-5p
- mmu-miR-466k
- mmu-miR-466l-3p
- mmu-miR-466l-5p
- mmu-miR-466p-5p
- mmu-miR-467f
- mmu-miR-497a-5p
- mmu-miR-499-5p
- mmu-miR-503-5p
- mmu-miR-5125
- mmu-miR-539-3p
- mmu-miR-541-5p
- mmu-miR-669f-3p
- mmu-miR-687
- mmu-miR-692
- mmu-miR-743a-3p
- mmu-miR-743b-3p
- mmu-miR-758-3p
- mmu-miR-7a-1-3p
- mmu-miR-7a-2-3p
- mmu-miR-7b-5p
- mmu-miR-876-5p
- mmu-miR-882
- mmu-miR-9-5p
- mmu-miR-93-5p

microRNA set: regulation of growth (GO:0040008)
